Organism: Mus musculus
Source: Alliance of Genome Resources disease annotations
Evidence codes: IEA electronic annotation

Associated genes (6):
- Akt1 (Akt serine/threonine kinase 1): marker via orthology, IEA based on Akt1 (Rno)
- Atg7 (autophagy related 7): marker via orthology, IEA based on Atg7 (Rno)
- Becn1 (beclin 1, autophagy related): marker via orthology, IEA based on Becn1 (Rno)
- Dars1 (aspartyl-tRNA synthetase 1): implicated via orthology, IEA based on DARS1 (Hsa)
- Foxo4 (forkhead box O4): marker via orthology, IEA based on Foxo4 (Rno)
- Nos2 (nitric oxide synthase 2, inducible): marker via orthology, IEA based on Nos2 (Rno)

Further genes annotated to more specific terms (123):
1600014C10Rik, Abhd16a, Afg3l1, Afg3l2, Aldh18a1, Als2, Amfr, Ampd2, Ap4b1, Ap4e1, Ap4m1, Ap4s1, Ap5z1, Arl6ip1, Atl1, Atl2, Atl3, Atp13a2, Atp13a3, Atp13a4, Atp13a5, Atp5mc1, Atp5mc2, Atp5mc3, B4galnt1,
Borcs7, Bscl2, Capn1, Capn11, Capn12, Capn13, Capn2, Capn3, Capn8, Capn9, Chl1, Cpt1c, Cyp2u1, Cyp7b1, Ddhd1, Ddhd2, Dstyk, Entpd1, Erlin1, Erlin2, Fa2h, Fars2, Ficd, Gba2, Gjc2,
Gm6993, Hpdl, Hspd1, Iba57, Kif1a, Kif1b, Kif1c, Kif20a, Kif5a, Kif5b, Kif5c, Klc2, Kpna3, L1cam, L2hgdh, Mag, Mars1, Mars2, Mtrfr, Mx2, Nfasc, Nfu1, Nipa1, Nipa2, Nipal1,
Nipal4, Nrcam, Nt5c2, Opa3, Pcyt2, Pi4ka, Plp1, Pnpla6, Pnpla7, Psmc4, Reep1, Reep2, Reep3, Reep4, Reep5, Reep6, Rnf170, Rtn1, Rtn2, Rtn3, Rtn4, Sec23ip, Selenoi, Slc1a4, Slc33a1,
Snapc4, Sod1, Spart, Spast, Spg11, Spg21, Spg7, Sptan1, Sptssa, Tbcb, Tecpr2, Tfg, Tmem63c, Tomm70a, Trpm1, Trpm3, Trpm7, Ubap1, Uchl1, Vamp1, Vps37a, Washc5, Zfyve26

Disease: paraplegia
Severe or complete loss of motor function in the lower extremities and lower portions of the trunk. This condition is most often associated with SPINAL CORD DISEASES, although BRAIN DISEASES; PERIPHERAL NERVOUS SYSTEM DISEASES; NEUROMUSCULAR DISEASES; and MUSCULAR DISEASES may also cause bilateral leg weakness.
Identifier: DOID:607
Synonyms: ataxic paraplegia; Cerebral Paraplegia; Flaccid Paraplegia; lower paraplegia; Paralysis, Legs; Paralysis, Lower Extremities
Parent terms: is a central nervous system disease; is a Paralysis
Child terms with annotated genes: SPOAN syndrome (1); hereditary spastic paraplegia (122)
